Organism: Homo sapiens
Source: ChEA3 tissue library, urinary
Content: genes co-expressed with the factor in samples of this tissue

Co-expressed genes (300):
RP11-277E18.2, GUCA1A, POU5F1, USP44, CACNG7, GRPR, UCMA, SLC7A3, PHC1, NLGN4X, DNMT3B, TRIM71, CCDC63, L1TD1, DPPA5, VRTN, CNMD, ZSCAN10, GABRA5, DPPA4, RP11-359E7.3, POLR3G, ZFP42, RP11-640N20.6, AASS,
CPNE9, CRIPTO, OPTC, LIN28A, TERF1, FAM131B, FGFBP3, CYP2A13, PLA2G3, CFAP95, LRAT, CTD-2537I9.19, C13orf42, C1orf94, GABRB3, CRABP1, ANOS1, LHFPL1, CTD-2561J22.3, SYNDIG1L, PTPRZ1, SOX2, C19orf84, SEPHS1, NR6A1,
IGSF1, TUNAR, LRRK1, PMEL, TMEM132B, RP5-1155K23.4, NKAIN1, RIT2, RPL39L, HCN4, GRID2, CRYBA4, SALL2, HSP90AB1, LRRN1, TMEM151B, HES3, C5orf47, GPC4, GPR176, GET1P1, FOXH1, UGP2, GPR139, PABPC1L2B,
M1AP, RND2, FEZF1, BNIP3P9, NAP1L3, CENPVL1, RP11-141O19.1, AP1S2, HAPLN4, RP11-350D17.3, GH2, GYG2, OR52A1, GLT1D1, CRYGEP, VN1R46P, HLA-DPA3, RP11-320A16.1, KRTAP13-4, RP11-114H24.2, HNRNPA1, VASH2, CHGA, STK26, ADD2,
TAFA4, OTX2, PCYT1B, DPPA3, FOXA3, PROKR1, CRYGB, OR52N2, SLC2A3, CAMKV, SYT6, NLN, APELA, SINHCAF, UNC5D, MTA3, RP11-547M24.1, MSANTD3-TMEFF1, RP11-486M3.3, ECEL1P2, GLS2, ANO10, INPP5F, PRDM14, MEGF10,
PKIB, CTPS2, PDZD4, ATP1A2, PTPN5, CYP2S1, HHLA1, CCKBR, HTR1A, DPPA2, EQTN, PPM1J, PLAAT5, RP11-240B13.2, PDYN, CCDC172, GPR19, GARIN1B, MOB4, ZDHHC22, ABHD12B, CALN1, CATSPER4, HSPE1-MOB4, PHC1P1,
B3GNT7, GPM6B, CCNG1, TESMIN, FKBP1B, RBPMS2, DAZL, NANOGP2, AKAP14, RNASEH1P1, EIF2AK4, RP11-168P6.2, CYP26A1, DPYSL3, OR7E5P, CUZD1, VAT1L, SNRPN, ACTN3, IGLON5, ZNF649, CEBPZ, LCK, RIMS3, CDX4,
JPH4, CRYBB1, PSIP1, IGF2BP3, RMI2, HTR3A, GTF2E1, RLN3, PAICSP7, RAB39B, CENPH, TEX13B, TMEM132D, RP11-478C6.5, IGSF21, NFE2L3, CD24, NELL2, RP11-554D14.2, NDUFAF7, EIF4E1B, NAP1L2, OLFM2, SEPTIN3, MSH2,
TNFSF11, CDCA7L, AZGP1P2, LRIG1, TENT5B, PROKR2, GCNT2, CCNB1IP1, PRB3, CHRNA9, SALL4, IDO1, PPIAP14, SLC27A6, TMEM121B, SCGB3A2, SOX3, CLDN6, NUDCD1, AC072052.7, SPATA31A6, RAD1P2, ABCB10P1, FNDC7, GFPT2,
PAK1, GDPD2, ETV3L, MSX2P1, ZIC3, PLP1, LRRC37A12P, RP11-21I4.3, FAM209B, SFRP1, MEIOB, GFY, TDRP, SYN3, PPP1CC, BUB1B, CTD-2207O23.12, KLHL7, RAB3C, TNFRSF8, PAPSS1, RP11-78F17.3, SLC16A1, ZFAND6, SNRPCP6,
SCG3, AGPAT5, KIF5A, PYDC1, RRAS2, CACNG5, CCDC92B, MAGEB17, TSGA10IP, ZC4H2, GRIA4, NKX1-2, HSD17B4, NUDT10, NPIPA2, RPL7P20, SELENOV, RFPL3, ZMAT4, SCG5, GDF3, FDFT1, HAUS4, MFGE8, MOB3B,
GJA1, ECEL1P1, CNKSR2, TRAPPC13P1, FXYD7, FZD7, RP11-420K14.3, DEPDC1B, CTSV, DNAJB5, SNURF, IGFBPL1, ZNF589, PCDHA6, RAB33A, NUP54, SET, ACAT2, CA11, COPG2, SLC39A10, ETV1, CHEK2, CD200, BCAT1

Transcription factor: NANOGP8 (Nanog homeobox retrogene P8)
